# Breast_Lin07_38genes

Organism: Homo sapiens
Source: GeneSigDB
Tissue: Breast
Study organism: Human
Platform: affy_U133Plus2
Source paper: PMID 17510434, Table21

Table 2. ERa target genes regulated by estradiol

Genes (31):
WNT11, OR7A17, ADORA1, MYOG, SLC9A1, SBF1, SHOC1, GPR173, GRIK4, CACNB1, SPOCK1, OSBPL5, MBD4, CTSD, IFT122, NCF2, GRIP1, SFXN5, PPP6R2, STK32B, PPP2R2C, AP1B1, HSF1, PLXDC1, ZBTB9,
PAK5, PDZK1, PPM1K, NOS1, BOP1, MYC
